Transcription factor: RAX2 (retina and anterior neural fold homeobox 2)
Species: Homo sapiens
Database: ChEA3, ARCHS4 co-expression library
Content: the 300 genes whose expression follows the factor's most closely across public RNA-seq samples

Co-expressed genes (300):
AIPL1, NRL, GNAT1, IMPG1, RHO, PDE6A, ROM1, RCVRN, PRPH2, KCNV2, PDE6G, SAG, CRX, OPN1LW, GUCA1A, GRK1, ARR3, ABCA4, RBP3, GUCA1B, LRIT1, CNGB1, TULP1, OR5T1, TAAR9,
IGKV6D-41, NPVF, GNGT1, PDE6H, RDH12, EXOGP1, RP1L1, GNB3, SAMD7, IMPG2, TMEM106B, RP1, RDH8, ANO2, MTCO3P10, CPLX4, OPN1MW2, RTBDN, PDC, PDE6B, USH2A, MAK, CACNA1F, CNGA1, CDHR1,
GUCA1C, VSX2, SLC1A7, LRIT2, SLC24A1, CABP4, HCN1, VENTXP4, GUCY2F, KCNB1, MPP4, SS18L2, TMEM236, SPCS2P4, ANKRD33, UNC119, RORB, EYS, RCC2P4, TCF23, RD3, GRM6, RLBP1, KCNJ14, TMEM105,
CLUL1, CYP3A43, ABCG4, RGS9BP, RIMS2, FRMPD1, RPL23AP61, PKD1L2, CPLX3, UNC13C, OPN1MW, LRRC57, ZBTB8B, PPP5D1P, RGR, GUCY2D, NEUROD4, KIR3DX1, RPL30P11, OR7D2, U2AF2, IZUMO2, PCBP3, GTF2IP7, SRPK1,
KIF6, PDZD7, ZNF716, LRIG2, HCAR1, LHFPL5, MOGAT3, ZNF713, ZNF774, SLC19A3, LRTM1, AP4S1, RS1, PLA2G4C, ANKS3, IAH1, CATSPERB, ESRRB, SPATA6L, TLCD3B, FOXL2NB, GALR1, TRIM73, HDGF, NXNL2,
OLA1P3, ZNF843, GANAB, CATSPERG, TSLIG3C, ARSG, ZNF793, APH1A, ADGRD2, CA5A, ZNF785, STPG1, ATXN7L3, FAM221A, PCDHGA8, SZRD1, OTUD6A, F2RL3, NCMAP, TLCD2, NPFFR1, ZNF37A, NACC1, PCBP4, ISY1-RAB43,
LRRC74B, CABP5, AVPR1A, EFCAB6, CYP27C1, CCDC122, ACKR2, TOGARAM2, TMEM266, MCF2L2, SS18L2P1, UPF1, RPL23AP46, CFAP221, ZNF619, PRR19, NUGGC, MEIOC, ZNF527, ASB18, HTRA4, RAB35, STMND1, EIF4G1, ZNF891,
PDCD6IPP2, PPARGC1B, ASPA, TRAF7, SLFN12L, ZNF969P, INSL6, ZNF674, MUTYH, MORN3, SFXN2, PRPF19, TRAPPC2, ATP8B3, RGPD5, GTF2IRD2, DOC2B, GSG1, POLN, ZNF385C, SLC25A45, MOGS, ANKS4B, CA6, GBP6,
ATP1A4, CCDC38, PCDHB1, P2RX5-TAX1BP3, GPR82, MRPS17P1, CFAP92, TIGD1, MRLN, ACOXL, BLTP2, PDE11A, ZNF333, ZNF382, TMEM213, GSDMA, NOP9, TFAP4, SLC52A1, STAC2, TPH2, PLCD4, NPAP1, LRRC59, SNX29P2,
PRRC2A, TULP4, NELFB, FAM76A, FAM227A, EFCAB5, INPPL1, TADA2A, CRB1, HNRNPL, SPACA6, FER1L5, ZNF99, MRPL57, NXNL1, USHBP1, HYKK, TMEM78, PCBD2, DRD4, CCDC169, CA5B, CEACAM22P, XKR5, NFE2L1,
CFAP69, ZNF568, ZNF835, PBX2, MPV17L, SLC14A2, ACTG1P9, HTR3B, YKT6, AMD1P4, TMC2, RAD23B, ZNF814, RNF222, KCTD19, TMC7, NEK5, GSTO2, PRKCSH, ZNF665, TSPAN10, PRCD, BAG6, FYRD1, TRMT9B,
KPNB1, AKT1, MYH9, STRC, ARF3, TAF1L, MAS1, PCDHA4, KDM5C, RPL21P135, FBXO24, AKR1B15, PKD2L2, PCDHGA6, TAOK2, EEF2, GNAT2, ZNF850, RNFT2, ABHD1, ZNF141, CATIP, SND1, HDLBP, ZNF667
